Organism: Mus musculus
Source: miEAA, miRTarBase mature

microRNAs (1):
mmu-miR-140-5p

microRNA set: Agxt2l2
